Organism: Homo sapiens
Source: miEAA, NPInter mature

microRNAs (1):
hsa-miR-615-3p

microRNA set: FAM109A
